Organism: Caenorhabditis elegans
Source: Alliance of Genome Resources disease annotations
Evidence codes: IEA electronic annotation

Associated genes (1):
- egl-15 (Myoblast growth factor receptor egl-15;receptor protein-tyrosine kinase): implicated via orthology, IEA based on FGFR2 (Hsa)

Disease: Antley-Bixler syndrome without disordered steroidogenesis
An Antley-Bixler syndrome that has material basis in heterozygous mutation in a fibroblast growth factor receptor gene, FGFR2, on chromosome 10q26 and is an exclusively skeletal form of Antley-Bixler syndrome.
Identifier: DOID:0081290
Synonyms: ABS2; Antley-Bixler syndrome without genital anomalies or disordered steroidogenesis
Parent terms: is a autosomal dominant disease; is a Antley-Bixler syndrome
